regulation of smooth muscle cell-matrix adhesion (GO:2000097)
Homo sapiens, miEAA, GO Annotations indirect mature

microRNAs (7):
hsa-miR-23b-3p, hsa-miR-193a-3p, hsa-miR-193b-3p, hsa-miR-192-5p, hsa-miR-19a-3p, hsa-miR-215-5p, hsa-miR-19b-3p
